Gene list: trip12
Species: Homo sapiens
Database: Harmonizome dataset GeneRIF Biological Term Annotations
Description: thyroid hormone receptor interactor 12.  (NCBI Entrez Gene Database, 9320)
Set type: biological term
Association: gene-biological term associations from literature-supported statements describing functions of genes
Measurement: association by literature curation

Genes (9):
- HERC2 (HECT and RLD domain containing E3 ubiquitin protein ligase 2)
- UBE2Q1 (ubiquitin conjugating enzyme E2 Q1)
- HERC3 (HECT and RLD domain containing E3 ubiquitin protein ligase 3)
- UBE4B (ubiquitination factor E4B)
- SMARCC1 (SWI/SNF related BAF chromatin remodeling complex subunit C1)
- HUWE1 (HECT, UBA and WWE domain containing E3 ubiquitin protein ligase 1)
- UBR5 (ubiquitin protein ligase E3 component n-recognin 5)
- SMARCE1 (SWI/SNF related BAF chromatin remodeling complex subunit E1)
- TRIP12 (thyroid hormone receptor interactor 12)
